Organism: Saccharomyces cerevisiae S288C
Source: Alliance of Genome Resources disease annotations
Evidence codes: IEA electronic annotation

Associated genes (1):
- HMX1 (Hmx1p): marker via orthology, IEA based on Hmox1 (Rno)

Further genes annotated to more specific terms (7):
ACT1, MLC2, MYO1, NUP53, RNR2, RNR4, TEP1

Disease: ileus
A condition caused by the lack of intestinal PERISTALSIS or INTESTINAL MOTILITY without any mechanical obstruction. This interference of the flow of INTESTINAL CONTENTS often leads to INTESTINAL OBSTRUCTION. Ileus may be classified into postoperative, inflammatory, metabolic, neurogenic, and drug-induced.
Identifier: DOID:8440
Synonyms: ileus of intestine
Parent terms: is a intestinal obstruction
Child terms with annotated genes: intestinal pseudo-obstruction (7)
